Organism: Drosophila melanogaster
Source: FlyEnrichr library GO Molecular Function 2018
Set type: genes annotated to a Gene Ontology molecular function

Genes (15):
- CG5122 (uncharacterized protein)
- CG5265 (uncharacterized protein)
- CG8112 (uncharacterized protein)
- ChAT (Choline acetyltransferase)
- CPT2 (Carnitine palmitoyltransferase 2)
- CRAT (Carnitine O-Acetyl-Transferase)
- CROT (Carnitine O-octanoyltransferase)
- Gnpat (Glyceronephosphate O-acyltransferase)
- LPCAT (Lysophosphatidylcholine acyltransferase)
- mdy (midway)
- mino (minotaur)
- PIG-Wa (Phosphatidylinositol glycan anchor biosynthesis class W a)
- PIG-Wb (Phosphatidylinositol glycan anchor biosynthesis class W b)
- Taz (Tafazzin)
- whd (withered)

Gene set: O-acyltransferase activity (GO:0008374)
